Gene set: endocardial cell development (GO:0060958)
Species: Danio rerio
Database: FishEnrichr library GO Biological Process GeneRIF Predicted zscore
Set type: genes predicted for the term from their co-expression with genes already linked to it

Genes (81):
lamb1a, akt2, selenon, tbx2b, amotl2a, crip2, ackr3b, dusp6, il4r.1, sparc, acvrl1, inppl1a, wls, jam3b, ccdc80, myo1b, socs3a, piezo1, kank3, plod1a, ltbp3, pard6gb, notch3, slit3, krt8,
col18a1a, gas6, cdon, tcf21, egr1, s1pr1, fermt2, mmp14b, mmp14a, cdh2, cxcl18b, vclb, mdka, ehd1b, pdgfrb, fosab, creb3l2, gpc4, hspg2, mmp2, yap1, vegfaa, loxl3b, fzd2, crispld2,
gadd45ab, klf6a, dpt, ajuba, itgb1a, ybx1, sdc4, igf2b, col1a1b, fgfr2, ednraa, jdp2b, foxo4, rab11a, egfra, ctsk, plxnb2a.1, boc, angptl1a, wt1b, hapln1a, ccbe1, pdgfra, fn1b, ephb4b,
zeb1b, dcaf7, spry4, cav1, fosl2, foxc1b
